Transcription factor: ZNF699 (zinc finger protein 699)
Species: Homo sapiens
Database: ChEA3, GTEx co-expression library
Content: the 300 genes whose expression follows the factor's most closely across GTEx samples

Co-expressed genes (300):
ZNF845, ZNF322, RECQL, ALG11, TAF2, ALG10B, ZNF224, ZNF155, MED1, ZNF669, ZNF597, MTX3, ZNF45, TRIM56, SMCR8, UTP23, STAG1, SEC14L1P1, VIRMA, ZNF805, LINC00630, ZSCAN20, ZNF264, HMGN4, WRN,
ZNF665, RBM27, ZNF670-ZNF695, CHAMP1, ZNF225, DNAJC13, RAB3GAP2, PRIMPOL, ZNF84, GNB4, ZNF26, ZNF221, ZNF625, DDX6, SRSF10, DDX18, POLR1F, ALG10, SCAF11, POMK, SLFN12, CWC22, GLUD1P3, MGAT2, DIS3,
SERPINE3, ZNF813, MRE11, ROCK1, PIK3CA, BOD1L1, WASHC4, ZNF791, ZNF852, VPS13B, ZC3HAV1L, SPTY2D1, ASCC3, DBR1, ZNF611, KLHL9, GTF2H2C, FCF1, ZNF136, PHC3, LNPEP, DUSP12, KTI12, MTDH, RIC1,
ZNF557, WASHC2C, USP34, TRPM7, MCMBP, PSMD5, ETAA1, TGS1, YY2, SLX4IP, PBRM1, POLH, TAF1A, WASHC5, SMARCE1, USP8, CDC73, ZNF283, ENTPD1-AS1, ZNF623, ZNF773, ZNF354C, ANAPC1, SHPRH, XPC,
ZBTB24, ZNF134, RBM43, ZSCAN23, DSE, ERCC6L2, NPAT, TAF1, CDC23, FAM156B, ZNF850, WDFY1, HEATR1, ITGB1, AQR, ZNF383, KCTD18, HAUS1, BTN2A3P, ZNF501, ZNF619, FANCB, PITPNB, ZNF573, ZNF701,
HPS3, ZNF765, SLC30A6, RC3H2, CASP8AP2, UBXN7, HMGXB4, MR1, MBTPS2, COMMD2, PDCL, SCAF8, POLK, SOCS4, POGLUT2, ITPRIPL2, KRR1, RHBDD1, SEC23IP, MASTL, THOC2, KIRREL1, SLC7A6OS, DEK, SMG8,
PWP1, TCP11L1, STAG2, CORO1C, NCOA3, HAUS2, RO60, ZNF654, HTR7P1, IQGAP1, ZBTB6, TMPPE, SRP72, BNIP2, PRKDC, NANP, LAMC1, CHD9, UTP25, NUP54, ZNF234, PCDHGB4, RBM12, CFAP97, PAXIP1-AS2,
DCLRE1B, MIS18BP1, ADAMTS6, PGBD4, ZCCHC4, TMSB15B, ZNF28, XRN2, HCG11, ZXDA, NSMAF, TAF1B, EEA1, RAD50, PRPF40A, SAAL1, ATP11C, PCDHGB3, ZNF81, AP3M1, TPM4, ZNF148, TMX1, ZSCAN12, CALU,
TRAM2, ZC3H7A, KCTD9, RNASEH1, REST, TWSG1, BRIX1, TNPO1, SLC16A1-AS1, NUP37, TIRAP, RIMOC1, KLHL20, ICE1, CHML, ZNF417, EXO5, SMU1, ASB7, NUP153, MOB1A, AZI2, TMEM43, VGLL3, ZNF287,
SEC23A, DDX50, QTRT2, TGFBRAP1, BTBD7, NUP160, POT1, ZBTB2, CTDSPL2, POP1, GNL3L, LRRC58, METTL18, TMA16, PPP1R8, EIF2AK4, AP4E1, AIRIM, IGF2BP3, GUSBP5, ABRAXAS1, UBR5, LATS1, RIOK2, SLC71A3P,
CDC27, TAS2R31, YTHDF3, ANKRD33B, ZNF180, STXBP4, FAT4, GTF2H3, ZCCHC7, SYNCRIP, SLC25A32, GPX8, QNG1, KHDRBS1, ATXN3, METTL14, EDA2R, SZRD1, ARSK, SIKE1, CHST14, UTP15, CDK4, ADAM17, RNF26,
WDR36, UTP14A, PURA, SP3, UBE4A, MIR34AHG, YIPF5, MYOF, ZNF880, CD109, NIPBL, XRCC5, GCC2-AS1, MKLN1, IKBIP, YME1L1, C5orf34, TRAPPC11, BLOC1S5, COPB1, RBM7, ADAM9, TUBGCP3, COL5A2, FHIP2A
